Organism: Rattus norvegicus
Source: Gene Ontology annotations
Aspect: biological process
Evidence codes: ISO sequence orthology

Genes annotated directly (1):
- Bco1: acts upstream of or within, ISO

GO term: beta-carotene metabolic process
The chemical reactions and pathways involving beta-carotene.
Identifier: GO:1901810
Synonyms: beta-carotene metabolism
Parent terms: is a carotenoid metabolic process; is a carotene metabolic process
